microRNA set: NONMMUG031569
Species: Mus musculus
Database: miEAA, NPInter mature

microRNAs (4):
mmu-miR-290a-5p, mmu-miR-292a-5p, mmu-miR-293-5p, mmu-miR-31-5p
